# neutrophil aggregation

Organism: Rattus norvegicus
Source: Gene Ontology annotations
Aspect: biological process
Evidence codes: IBA biological aspect of ancestor; IEA electronic annotation; ISO sequence orthology; ISS sequence or structural similarity

The adhesion of one neutrophil to one or more other neutrophils via adhesion molecules.

Genes annotated directly (2):
- S100a8 (S100 calcium binding protein A8): involved in, ISS; IBA; IEA; ISO
- S100a9 (S100 calcium binding protein A9): involved in, ISS; IBA; ISO

Identifier: GO:0070488
Synonyms: neutrocyte aggregation; neutrophil leucocyte aggregation; neutrophil leukocyte aggregation; neutrophilic leucocyte aggregation; neutrophilic leukocyte aggregation
Parent terms: is a leukocyte aggregation
